GO term: regulation of cytoplasmic translational initiation in response to stress
Species: Xenopus laevis
Database: Gene Ontology annotations
Description: Modulation of the frequency, rate or extent of cytoplasmic translational initiation as a result of a stimulus indicating the organism is under stress. The stress is usually, but not necessarily, exogenous (e.g. temperature, humidity, ionizing radiation).
Identifier: GO:1990611
Parent terms: is a regulation of translational initiation in response to stress; is a regulation of cytoplasmic translational initiation; is a regulation of cytoplasmic translation in response to stress
Aspect: biological process
Evidence codes: ISS sequence or structural similarity

Genes annotated directly (1):
- impact.L (impact RWD domain protein L homeolog): acts upstream of or within, ISS
